GO term: non-canonical NF-kappaB signal transduction
Species: Canis lupus familiaris
Database: Gene Ontology annotations
Description: An intracellular signaling cassette characterized by the NIK-dependent processing and activation of NF-kappaB. Begins with activation of the NF-kappaB-inducing kinase (NIK), which in turn phosphorylates and activates IkappaB kinase alpha (IKKalpha). IKKalpha phosphorylates the NF-kappa B2 protein (p100) leading to p100 processing and release of an active NF-kappaB (p52). The non-canonical NF-kappaB signaling pathway is generally activated by ligands of the TNF receptor superfamily, including lymphotoxin beta (LTB), CD40, OX40, RANK, TWEAK and B cell-activating factor (BAFF).
Identifier: GO:0038061
Synonyms: NIK-IKK kinase cascade; NIK-IKK signaling pathway; NIK-IKK-alpha cascade; NIK/NF-kappaB cascade; NIK/NF-kappaB signal transduction; NIK/NF-kappaB signaling
Parent terms: is a intracellular signaling cassette
Aspect: biological process
Evidence codes: IBA biological aspect of ancestor; IEA electronic annotation

Genes annotated directly (3):
- RELA (RELA proto-oncogene, NF-kB subunit): involved in, IBA; IEA
- RELB (RELB proto-oncogene, NF-kB subunit): involved in, IBA; IEA
- REL (REL proto-oncogene, NF-kB subunit): involved in, IBA; IEA

Genes annotated directly: involved in, IEA (9):
- AMFR (autocrine motility factor receptor)
- BCL10 (BCL10 immune signaling adaptor)
- CHUK (component of inhibitor of nuclear factor kappa B kinase complex)
- MAP3K14 (mitogen-activated protein kinase kinase kinase 14)
- NFKB2 (nuclear factor kappa B subunit 2)
- NFKBIA (NFKB inhibitor alpha)
- TAB1 (TGF-beta activated kinase 1 (MAP3K7) binding protein 1)
- TAB2 (TGF-beta activated kinase 1 (MAP3K7) binding protein 2)
- TRAF2 (TNF receptor associated factor 2)
